# UGGUCAC

Organism: Mus musculus
Source: miEAA, miRBase Seed family mature

microRNAs (2):
- mmu-miR-3073a-5p
- mmu-miR-3073b-5p
